Organism: Mus musculus
Source: Alliance of Genome Resources disease annotations
Evidence codes: IEA electronic annotation

Associated genes (2):
- Lemd3 (LEM domain containing 3): implicated via orthology, IEA based on LEMD3 (Hsa)
- Eln (elastin): marker via orthology, IEA based on ELN (Hsa)

Disease: Buschke-Ollendorff syndrome
A syndrome characterized by multiple subcutaneous nevi or nodules and osteopoikilosis that has material basis in heterozygous mutation in the LEMD3 gene on chromosome 12q14.3.
Identifier: DOID:0111536
Synonyms: BOS; dermatofibrosis lenticularis disseminata; dermatofibrosis lenticularis disseminata with osteopoikilosis; dermatoosteopoikilosis; disseminated dermatofibrosis with osteopoikilosis; LEMD3-RELATED CONDITION
Parent terms: is a autosomal dominant disease; is a syndrome; is a Isolated Osteopoikilosis
